microRNA set: gamma-tubulin ring complex (GO:0000931)
Species: Homo sapiens
Database: miEAA, GO Annotations indirect mature

microRNAs (69):
hsa-miR-1-5p hsa-miR-10b-5p hsa-miR-1252-3p hsa-miR-125a-3p hsa-miR-1297 hsa-miR-146a-5p hsa-miR-15a-5p hsa-miR-16-5p hsa-miR-181a-5p hsa-miR-186-5p hsa-miR-192-5p hsa-miR-193b-3p hsa-miR-20b-5p hsa-miR-21-5p hsa-miR-2116-3p hsa-miR-2117 hsa-miR-212-3p hsa-miR-215-5p hsa-miR-24-3p hsa-miR-25-3p hsa-miR-26a-5p hsa-miR-26b-5p hsa-miR-3065-5p hsa-miR-30a-5p hsa-miR-30b-5p
hsa-miR-30c-5p hsa-miR-30d-5p hsa-miR-30e-5p hsa-miR-31-5p hsa-miR-3152-5p hsa-miR-324-5p hsa-miR-335-5p hsa-miR-34a-5p hsa-miR-3646 hsa-miR-412-3p hsa-miR-425-5p hsa-miR-4273 hsa-miR-4282 hsa-miR-4307 hsa-miR-4424 hsa-miR-4465 hsa-miR-4484 hsa-miR-4726-3p hsa-miR-4774-3p hsa-miR-483-3p hsa-miR-484 hsa-miR-498-5p hsa-miR-500a-5p hsa-miR-5186 hsa-miR-548an
hsa-miR-548c-3p hsa-miR-5697 hsa-miR-586 hsa-miR-590-3p hsa-miR-6507-5p hsa-miR-6749-3p hsa-miR-6754-3p hsa-miR-6768-3p hsa-miR-6778-3p hsa-miR-6791-3p hsa-miR-6829-3p hsa-miR-6836-3p hsa-miR-6837-3p hsa-miR-6872-3p hsa-miR-7-1-3p hsa-miR-7-2-3p hsa-miR-7156-5p hsa-miR-93-5p hsa-miR-99b-3p
